Organism: Mus musculus (genes given as human orthologs)
Source: Harmonizome dataset ENCODE Histone Modification Site Profiles (part 1 of 3)
Set type: histone modification site profile
Association: gene-histone modification site profile associations by modification of histone near gene in cell line
Measurement: histone DNA-binding by ChIP-seq

Genes (8062):
A3GALT2, AAAS, AAGAB, AAK1, AAMDC, AAR2, AARS2, AARSD1, AASDH, AASDHPPT, AATF, ABCA3, ABCA7, ABCC10, ABCC4, ABCC5, ABCC6, ABCD3, ABCE1, ABCF1, ABCF3, ABHD10, ABHD12, ABHD13, ABHD14A,
ABHD14B, ABHD17A, ABHD17B, ABHD18, ABHD3, ABHD4, ABHD8, ABI1, ABL1, ABL2, ABLIM3, ABRACL, ABRAXAS1, ABTB2, ACAA2, ACAD10, ACAD11, ACAD8, ACAD9, ACADM, ACADS, ACADSB, ACADVL, ACAP1, ACAP2,
ACAP3, ACAT1, ACAT2, ACBD3, ACBD5, ACBD6, ACBD7, ACCS, ACE, ACER2, ACER3, ACKR1, ACLY, ACO1, ACOT1, ACOT11, ACOT2, ACOT6, ACOT7, ACOT8, ACOX1, ACP1, ACP2, ACP4, ACP6,
ACRBP, ACSBG2, ACSF2, ACSF3, ACSL3, ACSS1, ACTA1, ACTL10, ACTL6A, ACTL6B, ACTL9, ACTMAP, ACTN1, ACTN3, ACTR10, ACTR1A, ACTR2, ACTR3B, ACTR6, ACTR8, ACTRT3, ACVR2A, ACVR2B, ACY3, ACYP2,
ADA, ADAM10, ADAM15, ADAM17, ADAM1A, ADAM1B, ADAM2, ADAM21, ADAM3A, ADAM5, ADAM8, ADAM9, ADAMTS1, ADAMTS13, ADAMTS4, ADAMTS5, ADAMTS6, ADAP1, ADAP2, ADAR, ADAT2, ADCK2, ADCK5, ADCY4, ADCY9,
ADD2, ADD3, ADGRF2P, ADGRG3, ADGRL1, ADGRV1, ADH5, ADI1, ADISSP, ADM2, ADNP, ADNP2, ADO, ADORA1, ADORA2B, ADORA3, ADPGK, ADPRHL1, ADPRM, ADPRS, ADRA1A, ADRA2B, ADRB3, ADRM1, ADSL,
ADSS2, AEN, AFF4, AFG1L, AFG2A, AFG2B, AFG3L1P, AFG3L2, AGBL5, AGER, AGFG2, AGK, AGL, AGO1, AGO3, AGPAT2, AGPAT3, AGPAT5, AGPS, AGRN, AGRP, AGTPBP1, AGXT, AHCY, AHCYL2,
AHI1, AHSA2P, AIFM2, AIFM3, AIMP1, AIP, AIRIM, AJM1, AJUBA, AK1, AK7, AKAP10, AKAP11, AKAP13, AKAP19, AKAP8L, AKAP9, AKIRIN2, AKNAD1, AKR1A1, AKR1B1, AKR1B10, AKR1E2, AKR7A2, AKT1,
AKTIP, ALAS1, ALAS2, ALDH1L2, ALDH3A2, ALDH3B1, ALDH4A1, ALDH6A1, ALDH7A1, ALDH8A1, ALDH9A1, ALDOC, ALG1, ALG10B, ALG11, ALG13, ALG14, ALG2, ALG3, ALG5, ALG6, ALG8, ALG9, ALKAL2, ALKBH2,
ALKBH3, ALKBH4, ALKBH5, ALKBH6, ALKBH8, ALMS1, ALOX12B, ALOX15, ALOX15B, ALOX5, ALOX5AP, ALOXE3, ALPG, ALPI, ALPK1, ALPK3, ALS2, ALS2CL, AMACR, AMBRA1, AMDHD1, AMER1, AMER3, AMHR2, AMIGO1,
AMMECR1L, AMN1, AMPD2, AMPH, AMZ2, ANAPC1, ANAPC10, ANAPC15, ANAPC4, ANAPC5, ANAPC7, ANG, ANGEL1, ANGPT1, ANGPTL2, ANGPTL6, ANGPTL8, ANKH, ANKHD1, ANKLE1, ANKLE2, ANKMY1, ANKMY2, ANKRA2, ANKRD12,
ANKRD13A, ANKRD13B, ANKRD13C, ANKRD16, ANKRD17, ANKRD2, ANKRD24, ANKRD26, ANKRD28, ANKRD34A, ANKRD35, ANKRD36, ANKRD37, ANKRD40, ANKRD42, ANKRD46, ANKRD49, ANKRD50, ANKRD53, ANKRD54, ANKRD55, ANKRD6, ANKRD61, ANKRD63, ANKS1A,
ANKS3, ANLN, ANO10, ANO3, ANO8, ANO9, ANP32A, ANXA11, ANXA2, ANXA3, ANXA4, ANXA5, ANXA6, ANXA7, ANXA9, AOC2, AOX1, AP1AR, AP1B1, AP1G1, AP1G2, AP1M2, AP1S1, AP1S3, AP2A1,
AP2B1, AP3B1, AP3B2, AP3D1, AP3M2, AP3S1, AP3S2, AP4B1, AP4E1, AP4S1, AP5B1, AP5S1, AP5Z1, APAF1, APBA1, APBA3, APBB1, APBB1IP, APC, APC2, APEX1, APH1A, APH1B, APIP, APLP2,
APMAP, APOA1, APOA2, APOBEC1, APOBEC3B, APOBR, APOC2, APOC4, APOE, APOLD1, APOO, APPBP2, APPL1, APTX, AQP12A, AQP5, AQP6, AQP7, AQR, ARAP1, ARB2A, ARF1, ARF3, ARF4, ARF5,
ARFGAP2, ARFGAP3, ARFGEF2, ARFIP1, ARFIP2, ARFRP1, ARG2, ARHGAP11A, ARHGAP12, ARHGAP15, ARHGAP19, ARHGAP21, ARHGAP27, ARHGAP30, ARHGAP33, ARHGAP35, ARHGAP4, ARHGDIA, ARHGDIG, ARHGEF1, ARHGEF11, ARHGEF12, ARHGEF15, ARHGEF17, ARHGEF4,
ARHGEF6, ARID1B, ARID3A, ARID3B, ARID3C, ARID4B, ARIH1, ARIH2, ARL1, ARL10, ARL13B, ARL16, ARL2BP, ARL3, ARL4C, ARL4D, ARL5B, ARL5C, ARL6, ARL6IP1, ARL6IP4, ARMC10, ARMC5, ARMC6, ARMC7,
ARMC8, ARMC9, ARMCX2, ARMCX3, ARMCX5, ARMH1, ARMH3, ARNT, ARPC1A, ARPC1B, ARPC4, ARPC5, ARPC5L, ARPP19, ARRDC1, ARRDC2, ARSA, ARSK, ART1, ART4, ART5, ARV1, ARX, AS3MT, ASAH1,
ASAP1, ASAP3, ASB1, ASB15, ASB16, ASB3, ASB6, ASB7, ASCC2, ASCL2, ASCL3, ASCL4, ASF1B, ASGR1, ASIC1, ASL, ASNS, ASNSD1, ASPDH, ASPG, ASPHD1, ASPHD2, ASPRV1, ASPSCR1, ASRGL1,
ASS1, ASTL, ATAD1, ATAD2, ATAT1, ATE1, ATF1, ATF2, ATF3, ATF6, ATF7, ATG10, ATG101, ATG12, ATG13, ATG14, ATG16L1, ATG16L2, ATG2A, ATG3, ATG4B, ATG4D, ATG5, ATG9B, ATL1,
ATL2, ATL3, ATM, ATMIN, ATN1, ATOH8, ATOSA, ATP10D, ATP11B, ATP13A1, ATP13A2, ATP13A3, ATP1A1, ATP1A3, ATP1B2, ATP1B3, ATP23, ATP2A1, ATP2A2, ATP2B1, ATP2B4, ATP5F1B, ATP5F1C, ATP5F1D, ATP5MC3,
ATP5ME, ATP5MG, ATP5PD, ATP5PF, ATP5PO, ATP6AP1, ATP6AP2, ATP6V0A1, ATP6V0A2, ATP6V0B, ATP6V0D1, ATP6V0E1, ATP6V1A, ATP6V1B2, ATP6V1F, ATP6V1G1, ATP6V1G2, ATP8A1, ATP9B, ATPAF1, ATR, ATRIP, ATRN, ATRNL1, ATXN1,
ATXN10, ATXN1L, ATXN2, ATXN3, ATXN7, ATXN7L2, ATXN7L3, AUH, AURKAIP1, AVEN, AVL9, AVPI1, AVPR1B, AXIN1, AZIN1, B2M, B3GAT2, B3GLCT, B3GNT1, B3GNT2, B3GNT3, B3GNT4, B3GNT7, B3GNT8, B3GNT9,
B4GALNT4, B4GALT1, B4GALT5, B9D1, B9D2, BABAM1, BABAM2, BACC1, BACE1, BAD, BAG1, BAG3, BAG4, BAG5, BAIAP2, BAIAP2L2, BAIAP3, BAMBI, BAP1, BATF2, BATF3, BAZ1B, BBLN, BBOF1, BBS1,
BBS10, BBS12, BBS2, BBS4, BBS5, BBS7, BBS9, BBX, BCAM, BCAN, BCAP29, BCAR1, BCAS3, BCAT2, BCDIN3D, BCKDHA, BCKDK, BCL2, BCL2L11, BCL2L13, BCL2L15, BCL2L2, BCL3, BCL6B, BCL7B,
BCL7C, BCL9, BCL9L, BCLAF1, BCORL1, BDH2, BDKRB2, BDP1, BECN1, BEND3, BEST2, BEX3, BFAR, BGLAP, BHLHA15, BHLHA9, BICD1, BICDL2, BICRAL, BIK, BIN1, BIN2, BIN3, BIRC5, BIRC6,
BIVM, BKGD, BLCAP, BLM, BLMH, BLOC1S1, BLOC1S2, BLOC1S4, BLOC1S5, BLTP1, BLTP2, BLTP3B, BLVRA, BLVRB, BLZF1, BMAL1, BMF, BMI1, BMP8A, BMS1, BNIP2, BNIP3L, BOD1, BOD1L1, BOK,
BOLA1, BOLA2, BOP1, BORCS5, BORCS6, BORCS7, BORCS8, BPHL, BPI, BPNT1, BPNT2, BPTF, BRAF, BRAP, BRAT1, BRCA2, BRD1, BRD10, BRD4, BRD7, BRD9, BRICD5, BRIP1, BRK1, BRMS1,
BRMS1L, BRPF1, BRPF3, BRWD1, BSCL2, BSDC1, BSND, BSPRY, BST2, BTBD10, BTBD18, BTBD6, BTBD7, BTBD8, BTD, BTF3L4, BTG1, BTG3, BTK, BTN1A1, BTN2A2, BTNL2, BTRC, BUB1, BUB1B,
BUD13, BUD23, BZW2, C10orf88, C11orf24, C11orf58, C11orf71, C11orf86, C11orf91, C12orf43, C12orf60, C14orf180, C14orf93, C15orf40, C15orf61, C15orf62, C16orf46, C16orf90, C17orf100, C17orf107, C17orf58, C17orf75, C18ORF21, C18orf32, C18orf54,
C19orf38, C19orf44, C19orf53, C19orf67, C19orf81, C1D, C1orf159, C1orf174, C1orf50, C1orf53, C1orf74, C1QBP, C1QC, C1QL2, C1QL4, C1QTNF4, C1R, C1RL, C1S, C2, C20orf141, C20orf173, C22orf23, C2CD2, C2CD2L,
C2CD3, C2CD4A, C2orf42, C2orf69, C2orf76, C2orf81, C3AR1, C3orf38, C3orf70, C4A, C4B, C4orf33, C4orf46, C5orf15, C5orf22, C5orf24, C5orf34, C6orf120, C6orf141, C6orf47, C6orf89, C7, C7orf25, C7orf57, C8G,
C8orf48, C8orf58, C8orf76, C8orf82, C9orf40, C9orf72, C9orf78, C9orf85, CA1, CA14, CA3, CA5A, CA5B, CA6, CA7, CAB39L, CABIN1, CABLES2, CABP1, CABP2, CABYR, CACFD1, CACNA1H, CACNA2D4, CACNB1,
CACNG1, CACUL1, CACYBP, CAD, CADM4, CAGE1, CALCA, CALCOCO1, CALHM1, CALML4, CALR, CALR3, CALY, CAMK1, CAMK1D, CAMK2G, CAMK2N1, CAMK2N2, CAMKMT, CAMLG, CAMSAP1, CAMSAP2, CAMSAP3, CAMTA1, CAMTA2,
CAND1, CAND2, CANX, CAP1, CAPG, CAPN1, CAPN10, CAPN11, CAPN5, CAPN7, CAPNS1, CAPRIN1, CAPRIN2, CAPZA1, CAPZA2, CARD14, CARD19, CARD9, CARF, CARHSP1, CARM1, CARMIL2, CARNMT1, CARS1, CASC3,
CASD1, CASKIN1, CASP2, CASP3, CASP6, CASP7, CASP8, CASP9, CASQ1, CASS4, CAST, CATSPER2, CATSPERD, CATSPERG, CATSPERT, CATSPERZ, CAVIN1, CAVIN3, CBFA2T2, CBFB, CBL, CBLB, CBLC, CBLIF, CBLL1,
CBLN3, CBR1, CBR4, CBS, CBX1, CBX6, CBY1, CCAR2, CCDC112, CCDC116, CCDC117, CCDC124, CCDC126, CCDC127, CCDC134, CCDC136, CCDC137, CCDC138, CCDC142, CCDC15, CCDC150, CCDC154, CCDC159, CCDC167, CCDC17,
CCDC171, CCDC174, CCDC18, CCDC181, CCDC183, CCDC186, CCDC191, CCDC22, CCDC24, CCDC28A, CCDC28B, CCDC30, CCDC34, CCDC38, CCDC39, CCDC43, CCDC47, CCDC50, CCDC51, CCDC57, CCDC6, CCDC61, CCDC62, CCDC63, CCDC66,
CCDC77, CCDC78, CCDC8, CCDC85B, CCDC85C, CCDC86, CCDC87, CCDC88A, CCDC91, CCDC92, CCDC93, CCDC9B, CCER2, CCHCR1, CCIN, CCM2, CCN2, CCNB1IP1, CCNB2, CCNC, CCNDBP1, CCNE2, CCNF, CCNG1, CCNH,
CCNI, CCNL2, CCNO, CCNQP1, CCNT2, CCNY, CCNYL1, CCP110, CCPG1, CCR1, CCR10, CCR2, CCR3, CCR8, CCRL2, CCS, CCSAP, CCSER2, CCT3, CCT4, CCT6A, CCT6B, CCT8, CCZ1, CD109,
CD14, CD160, CD163L1, CD164L2, CD19, CD200R1L, CD24, CD247, CD276, CD2AP, CD300LF, CD300LG, CD302, CD320, CD37, CD3D, CD3G, CD46, CD55, CD59, CD6, CD68, CD7, CD70, CD72,
CD79B, CD82, CD99L2, CDADC1, CDAN1, CDC123, CDC14A, CDC16, CDC25B, CDC25C, CDC34, CDC37L1, CDC40, CDC42, CDC42BPA, CDC42BPB, CDC42EP1, CDC42EP2, CDC42EP5, CDC42SE2, CDC45, CDC50A, CDC5L, CDC6, CDC7,
CDC73, CDCA2, CDCA7, CDCA7L, CDCA8, CDH15, CDHR2, CDHR5, CDIN1, CDIP1, CDIPT, CDK11B, CDK12, CDK15, CDK16, CDK17, CDK18, CDK19, CDK20, CDK4, CDK5R1, CDK5RAP1, CDK5RAP2, CDK5RAP3, CDK9,
CDKL1, CDKL2, CDKL3, CDKL4, CDKL5, CDKN1B, CDKN2AIP, CDKN2C, CDKN2D, CDKN3, CDNF, CDPF1, CDS2, CDT1, CDYL, CEACAM18, CEACAM3, CEBPB, CEBPD, CEBPG, CECR2, CEL, CELA1, CELF1, CELF6,
CELSR3, CEMIP2, CENATAC, CENPA, CENPC, CENPE, CENPF, CENPL, CENPM, CENPN, CENPO, CENPP, CENPS, CENPT, CENPV, CENPW, CEP104, CEP120, CEP126, CEP128, CEP131, CEP152, CEP162, CEP164, CEP170B,
CEP19, CEP192, CEP20, CEP250, CEP295, CEP350, CEP41, CEP43, CEP44, CEP55, CEP57L1, CEP72, CEP76, CEP78, CEP83, CEP85, CEP97, CEPT1, CERCAM, CERS1, CERS5, CERT1, CETN3, CFAP100, CFAP119,
CFAP126, CFAP184, CFAP206, CFAP210, CFAP276, CFAP298, CFAP300, CFAP36, CFAP418, CFAP44, CFAP45, CFAP52, CFAP53, CFAP68, CFAP70, CFAP73, CFAP77, CFAP91, CFAP96, CFB, CFC1, CFD, CFDP1, CFL2, CFLAR,
CFP, CGN, CGNL1, CGREF1, CGRRF1, CH25H, CHAC1, CHAC2, CHAD, CHAF1B, CHAMP1, CHCHD2, CHCHD4, CHCHD5, CHCHD6, CHCHD7, CHCT1, CHD1, CHD1L, CHD6, CHD8, CHD9, CHEK1, CHEK2, CHFR,
CHGB, CHIC2, CHID1, CHKA, CHKB, CHLSN, CHMP2B, CHMP3, CHMP4B, CHMP5, CHMP7, CHN1, CHORDC1, CHPF2, CHPT1, CHRAC1, CHRD, CHRNA5, CHRNB2, CHRND, CHST12, CHST14, CHTF18, CHTOP, CHUK,
CHURC1, CIAO1, CIAO2B, CIAO3, CIAPIN1, CIART, CIB2, CIB3, CIBAR2, CIDEC, CILK1, CILP2, CIMAP1A, CIMAP2, CIMIP5, CIMIP6, CINP, CIP2A, CIPC, CIROZ, CIRSR, CISD2, CISD3, CIT, CITED1,
CITED2, CIZ1, CKAP2, CKAP2L, CKB, CKLF, CKS1B, CKS2, CLASP1, CLASP2, CLBA1, CLCA1, CLCA2, CLCA3P, CLCC1, CLCF1, CLCN4, CLCN7, CLDN10, CLDN12, CLDN19, CLDN2, CLDN25, CLDN3, CLDN4,
CLDN7, CLEC10A, CLEC16A, CLEC18A, CLEC4D, CLEC4E, CLHC1, CLIC4, CLIC6, CLIP1, CLIP2, CLIP3, CLK1, CLK2, CLK4, CLN3, CLN5, CLN8, CLNS1A, CLOCK, CLPB, CLPSL2, CLPTM1, CLPTM1L, CLRN3,
CLSPN, CLSTN3, CLTA, CLTB, CLTC, CLTRN, CLUH, CMC1, CMC2, CMPK1, CMSS1, CMTM3, CMTM6, CMTR1, CMTR2, CNBD2, CNBP, CNDP2, CNIH1, CNIH2, CNIH3, CNIH4, CNKSR1, CNMD, CNN1,
CNNM1, CNNM2, CNOT1, CNOT10, CNOT12, CNOT2, CNOT3, CNOT4, CNOT9, CNP, CNPY2, CNPY3, CNPY4, CNTD1, CNTN2, CNTNAP1, COA3, COA4, COA6, COA7, COA8, COASY, COCH, COG1, COG2,
COG4, COG5, COG7, COG8, COIL, COL14A1, COL19A1, COL1A1, COL4A3, COL4A4, COL5A1, COL5A3, COL9A2, COLGALT1, COLGALT2, COMMD1, COMMD10, COMMD2, COMMD3, COMMD4, COMMD5, COMMD7, COMMD8, COMMD9, COMP,
COMT, COMTD1, COPA, COPB1, COPB2, COPG2, COPRS, COPS2, COPS3, COPS4, COPS5, COPS7A, COPS7B, COPS8, COPS9, COPZ2, COQ10A, COQ2, COQ3, COQ4, COQ5, COQ6, COQ8A, COQ8B, COQ9,
CORO1A, CORO2A, CORO6, CORO7, COTL1, COX10, COX11, COX14, COX15, COX16, COX18, COX20, COX4I2, COX5B, COX6B2, COX6C, COX7A1, COX7A2, COX7A2L, COXFA4, CPA3, CPAP, CPD, CPEB2, CPEB3,
CPLANE1, CPLANE2, CPNE3, CPNE5, CPPED1, CPQ, CPSF3, CPSF4, CPSF6, CPT1A, CPT1C, CPT2, CPTP, CPZ, CR1L, CRACDL, CRAMP1, CRAT, CRB2, CRB3, CRBN, CRCP, CREB3, CREB3L1, CREB3L4,
CREBBP, CREBL2, CREBRF, CREBZF, CREG2, CRHBP, CRIP3, CRIPT, CRISP2, CRK, CRKL, CRLF1, CRLS1, CRNKL1, CROCC, CROT, CRPPA, CRTAP, CRTC2, CRYAA, CRYBA2, CRYGA, CRYGD, CRYL1, CRYZ,
CSAD, CSDC2, CSDE1, CSE1L, CSF2RA, CSF3, CSNK1G1, CSNK1G3, CSNK2A2, CSPP1, CSRNP2, CSRP1, CST3, CST6, CST7, CSTB, CSTF1, CSTF2T, CSTF3, CTBP1, CTBP2, CTBS, CTC1, CTCF, CTDNEP1,
CTDP1, CTDSP1, CTDSPL2, CTNNA1, CTNNAL1, CTNNB1, CTNNBIP1, CTNNBL1, CTNS, CTPS1, CTPS2, CTR9, CTSA, CTSB, CTSC, CTSF, CTSK, CTSL, CTSZ, CTTN, CTTNBP2NL, CTU1, CUL1, CUL2, CUL3,
CUL7, CUL9, CUTC, CWC15, CWC25, CWC27, CWF19L1, CWF19L2, CXCL10, CXCL16, CXCL2, CXCL3, CXCL5, CXCL9, CYB561A3, CYB561D1, CYB5B, CYB5D1, CYB5D2, CYB5R1, CYB5R4, CYC1, CYFIP1, CYFIP2, CYGB,
CYLD, CYP1B1, CYP20A1, CYP26A1, CYP26C1, CYP27A1, CYP2W1, CYP4F12, CYP4F2, CYP4F3, CYP51A1, CYS1, CYSTM1, CYTH1, CYTH2, CZIB, D2HGDH, DAAM1, DACT1, DACT3, DAD1, DAG1, DAGLA, DAGLB, DALRD3,
DAO, DAPK2, DAPK3, DARS1, DARS2, DAZAP2, DBF4, DBI, DBN1, DBNDD1, DBNDD2, DBR1, DBT, DCAF1, DCAF10, DCAF11, DCAF12, DCAF13, DCAF15, DCAF17, DCAF4, DCAF7, DCAF8, DCAKD, DCBLD2,
DCK, DCLRE1B, DCLRE1C, DCP1A, DCP1B, DCP2, DCPS, DCST1, DCTN1, DCTN3, DCTN4, DCTN5, DCTN6, DCUN1D2, DCUN1D3, DCUN1D4, DCXR, DDB2, DDHD1, DDHD2, DDI2, DDIT4, DDN, DDOST, DDR1,
DDRGK1, DDT, DDX1, DDX10, DDX17, DDX18, DDX19B, DDX20, DDX25, DDX27, DDX28, DDX31, DDX39A, DDX41, DDX42, DDX47, DDX51, DDX52, DDX54, DDX55, DDX59, DDX6, DEAF1, DECR1, DECR2,
DEF8, DELE1, DENND10, DENND11, DENND1A, DENND1B, DENND1C, DENND2C, DENND2D, DENND6B, DEPDC1B, DEPDC5, DEPDC7, DEPTOR, DERA, DERL2, DERL3, DES, DESI1, DESI2, DEXI, DFFA, DFFB, DGAT1, DGAT2,
DGCR2, DGKA, DGKD, DGKE, DGKQ, DGLUCY, DGUOK, DHCR24, DHCR7, DHDDS, DHFR, DHH, DHODH, DHRS13, DHRS3, DHRS4, DHRS7, DHRS7B, DHX15, DHX29, DHX30, DHX32, DHX33, DHX34, DHX35,
DHX38, DHX40, DHX57, DHX8, DHX9, DIABLO, DIAPH1, DIAPH3, DIDO1, DIMT1, DIO1, DIO2, DIO3, DIO3OS, DIP2A, DIP2B, DIPK1B, DIPK2A, DIRAS1, DIS3, DIS3L, DIS3L2, DISP2, DISP3, DIXDC1,
DKKL1, DLAT, DLD, DLEU7, DLG1, DLG4, DLG5, DLGAP5, DLK2, DLL1, DLL4, DLX1, DLX2, DLX4, DMAC1, DMAC2, DMAC2L, DMAP1, DMPK, DMTF1, DMTN, DMWD, DMXL1, DNA2, DNAAF1,
DNAAF10, DNAAF19, DNAAF4, DNAAF5, DNAAF9, DNAH1, DNAH11, DNAH2, DNAH7, DNAH8, DNAI1, DNAI4, DNAI7, DNAJA1, DNAJA2, DNAJB1, DNAJB11, DNAJB12, DNAJB14, DNAJB3P, DNAJB4, DNAJB5, DNAJB6, DNAJB8, DNAJB9,
DNAJC1, DNAJC10, DNAJC13, DNAJC14, DNAJC16, DNAJC17, DNAJC18, DNAJC19, DNAJC2, DNAJC21, DNAJC22, DNAJC24, DNAJC27, DNAJC28, DNAJC3, DNAJC30, DNAJC5, DNAJC7, DNAL1, DNAL4, DNASE1L1, DNASE1L2, DND1, DNLZ, DNM1,
DNM1L, DNM3, DNMT3B, DNPH1, DNTTIP1, DOCK4, DOCK6, DOCK9, DOK1, DOK2, DOK3, DOK4, DOLK, DONSON, DOP1A, DOP1B, DORIP1, DPAGT1, DPCD, DPEP2, DPEP3, DPF3, DPH1, DPH5, DPH6,
DPH7, DPM1, DPM2, DPM3, DPP3, DPP4, DPP8, DPP9, DPPA4, DPY19L1, DPY19L3, DPY19L4, DPYSL2, DPYSL5, DQX1, DR1, DRAM1, DRAM2, DRAXIN, DRC10, DRC12, DRC2, DRC3, DRC4, DRC5,
DRC9, DRG1, DROSHA, DSCC1, DSP, DSTN, DSTYK, DTD1, DTD2, DTNBP1, DTWD1, DTWD2, DTX2, DTX3L, DUOX2, DUOXA2, DUS2, DUS4L, DUSP1, DUSP12, DUSP14, DUSP16, DUSP19, DUSP2, DUSP3,
DUSP4, DUSP7, DUSP8, DUT, DVL2, DYNC1LI1, DYNLL1, DYNLRB1, DYNLT1, DYNLT2B, DYRK1B, DYRK2, DZANK1, DZIP1, DZIP3, E2F1, E2F5, E2F6, E2F7, E4F1, EAF1, EAF2, EAPP, EARS2, EBAG9,
EBF1, EBF4, EBI3, EBP, EBPL, ECD, ECE2, ECEL1, ECHDC1, ECHDC3, ECHS1, ECI1, ECI2, ECPAS, ECRG4, ECSIT, ECT2, ECT2L, EDA2R, EDC3, EDDM3B, EDEM1, EDEM2, EDEM3, EDNRA,
EDRF1, EEA1, EEF1A1, EEF1AKMT1, EEF1AKMT2, EEF1AKMT3, EEF1B2, EEF1E1, EEF2KMT, EEFSEC, EEIG1, EEPD1, EFCAB11, EFCAB12, EFCAB14, EFCAB7, EFCAB8, EFEMP2, EFHC1, EFHD1, EFL1, EFNA1, EFNA3, EFNA4, EFNB2,
EFNB3, EFR3A, EFS, EFTUD2, EGFL7, EGLN1, EGLN2, EGR2, EGR4, EHBP1, EHBP1L1, EHD2, EHD4, EHHADH, EHMT1, EI24, EID2, EID2B, EID3, EIF1, EIF1AX, EIF2A, EIF2AK1, EIF2AK2, EIF2AK3,
EIF2AK4, EIF2B2, EIF2B3, EIF2B5, EIF2S2, EIF3A, EIF3B, EIF3E, EIF3F, EIF3H, EIF3I, EIF3J, EIF3K, EIF3L, EIF3M, EIF4A3, EIF4E, EIF4E2, EIF4G1, EIF4G3, EIF4H, EIF5A, EIPR1, ELAC1, ELAC2,
ELANE, ELAPOR1, ELAVL3, ELF3, ELF4, ELF5, ELK1, ELK4, ELL2, ELL3, ELMO3, ELMOD2, ELMOD3, ELOA, ELOC, ELOVL6, ELOVL7, ELP1, ELP2, ELP3, ELP4, ELP6, EMC1, EMC3, EMC4,
EMC6, EMC7, EMC9, EMD, EME1, EME2, EML1, EML2, EML3, EML5, EMP3, EMSY, ENC1, ENDOD1, ENDOV, ENG, ENHO, ENKUR, ENO1, ENO2, ENO3, ENO4, ENSA, ENTPD2, ENTPD3,
ENTPD4, ENTPD5, ENTPD6, ENTPD7, ENTPD8, EOGT, EP300, EPB41L1, EPB41L5, EPB42, EPC2, EPCIP, EPG5, EPHA1, EPHB4, EPHB6, EPHX1, EPHX2, EPHX3, EPM2A, EPM2AIP1, EPN2, EPOP, EPS15L1, EPS8L1,
EPS8L2, ERAL1, ERAP1, ERBB3, ERBIN, ERC1, ERCC1, ERCC3, ERCC4, ERCC5, ERCC6, ERCC6L2, ERCC8, ERF, ERG, ERG28, ERGIC1, ERGIC3, ERH, ERI1, ERI2, ERI3, ERICH1, ERLEC1, ERLIN1,
ERLIN2, ERLN, ERMP1, ERN1, ERO1B, ERP29, ERP44, ESAM, ESCO1, ESD, ESF1, ESPL1, ESPN, ESPNL, ESRP1, ESRRA, ESS2, ESYT1, ESYT2, ETF1, ETFA, ETFB, ETFDH, ETFRF1, ETHE1,
ETNK2, ETV2, ETV3, ETV4, ETV5, ETV6, EVA1B, EVA1C, EVI5L, EVPL, EXD2, EXO5, EXOC1, EXOC2, EXOC3, EXOC6B, EXOC7, EXOC8, EXOG, EXOSC1, EXOSC10, EXOSC3, EXOSC6, EXOSC7, EXOSC8,
EXOSC9, EXT1, EXTL1, EXTL2, EYA3, EZH1, EZH2, F11R, F2RL1, F2RL2, F2RL3, F3, F8A1, FA2H, FAABTP, FAAH, FAAP100, FAAP20, FABP12, FABP5, FADD, FADS1, FADS6, FAF2, FAH,
FAHD1, FAHD2A, FAIM, FAM110C, FAM110D, FAM114A2, FAM117B, FAM120A, FAM120AOS, FAM120B, FAM133B, FAM13B, FAM149B1, FAM161B, FAM163A, FAM167B, FAM168A, FAM168B, FAM169A, FAM171B, FAM174A, FAM174C, FAM178B, FAM181A, FAM193A,
FAM193B, FAM199X, FAM204A, FAM20B, FAM216A, FAM219A, FAM220A, FAM221A, FAM221B, FAM222A, FAM222B, FAM229B, FAM241A, FAM241B, FAM25C, FAM32A, FAM3A, FAM43A, FAM50A, FAM53A, FAM53C, FAM76A, FAM76B, FAM78A, FAM89A,
FAM8A1, FAM91A1, FAN1, FANCA, FANCC, FANCD2, FANCE, FANCF, FANCG, FANCI, FANCL, FANCM, FANK1, FAR1, FARP2, FARS2, FASTK, FASTKD1, FASTKD2, FASTKD4, FASTKD5, FBF1, FBH1, FBL, FBLN5,
FBRS, FBXL12, FBXL13, FBXL14, FBXL15, FBXL16, FBXL17, FBXL18, FBXL19, FBXL2, FBXL20, FBXL4, FBXL5, FBXL6, FBXL9P, FBXO10, FBXO11, FBXO2, FBXO21, FBXO22, FBXO24, FBXO25, FBXO27, FBXO28, FBXO3,
FBXO30, FBXO31, FBXO32, FBXO33, FBXO34, FBXO36, FBXO4, FBXO42, FBXO43, FBXO44, FBXO45, FBXO46, FBXO47, FBXO48, FBXO6, FBXO7, FBXO9, FBXW11, FBXW2, FBXW5, FBXW8, FBXW9, FCER1G, FCGR1A, FCGR2A,
FCGR2B, FCGRT, FCHO2, FCHSD1, FCHSD2, FCN1, FCRLA, FCSK, FDX1, FDXACB1, FEM1B, FER1L4, FERMT3, FERRY3, FES, FEV, FEZ2, FGD3, FGD6, FGF10, FGF18, FGF19, FGF2, FGF22, FGFBP3,
FGFR1OP2, FGFR3, FGFRL1, FGL2, FGR, FHDC1, FHIP1B, FHIP2B, FHL2, FHL3, FICD, FIG4, FIMP1, FIRRM, FIS1, FITM2, FJX1, FKBP14, FKBP15, FKBP1B, FKBP2, FKBP3, FKBP5, FKBP7, FKRP,
FKTN, FLCN, FLI1, FLII, FLNA, FLNB, FLT3LG, FLVCR1, FLVCR2, FLYWCH1, FMC1, FMO5, FMOD, FN3K, FN3KRP, FNBP4, FNDC10, FNDC3A, FNDC4, FNDC5, FNDC8, FNIP1, FNTA, FOCAD, FOLR1,
FOSB, FOSL1, FOSL2, FOXA1, FOXD2, FOXH1, FOXJ1, FOXJ2, FOXJ3, FOXK2, FOXL3-OT1, FOXM1, FOXN2, FOXO3, FOXP2, FOXP3, FOXP4, FOXRED1, FOXRED2, FPGT, FRA10AC1, FREM3, FRG1, FRMPD1, FRS2,
FRS3, FRZB, FSBP, FSCN1, FSTL1, FSTL3, FTL, FTO, FTSJ1, FUBP3, FUCA1, FUOM, FURIN, FUS, FUT2BP, FUT7, FUT8, FUT9, FXN, FXR2, FXYD4, FYB1, FYCO1, FYRD1, FYTTD1,
FZD2, FZD4, FZD9, FZR1, G2E3, G3BP1, G3BP2, G6PC3, GAA, GAB1, GAB2, GAB3, GABARAP, GABARAPL2, GABBR1, GABRA3, GADD45A, GAK, GAL3ST1, GAL3ST2, GALK2, GALNS, GALNT15, GALNT16, GALNT4,
GALNT7, GALR1, GALR3, GAMT, GAN, GANC, GAPDHS, GARS1, GAS2L1, GAS5, GASK1B, GATAD1, GATAD2A, GATB, GATM, GBA1, GBA2, GBF1, GBP2, GBP3, GBP7, GCA, GCAT, GCC1, GCH1,
GCK, GCKR, GCLC, GCLM, GCNT7, GCSH, GDA, GDAP2, GDE1, GDF1, GDF11, GDF15, GDF3, GDF5, GDF6, GDF9, GDI1, GDI2, GDPD1, GDPD4, GDPD5, GEMIN2, GEMIN5, GEMIN6, GEMIN7,
GEN1, GET3, GET4, GFAP, GFER, GFI1, GFI1B, GFM1, GFM2, GFOD1, GFOD2, GFPT1, GFPT2, GFRA4, GFUS, GGA2, GGA3, GGACT, GGCT, GGCX, GGN, GGNBP1, GGPS1, GGT5, GGT6,
GGT7, GGTA1P, GHDC, GHSR, GID8, GIN1, GINM1, GINS1, GINS2, GINS3, GINS4, GIP, GIPC1, GIPC3, GIPR, GIT1, GIT2, GJC2, GK5, GKAP1, GLB1, GLG1, GLIS1, GLMN, GLMP,
GLOD4, GLOD5, GLRX, GLRX2, GLRX3, GLS2, GLT8D1, GLTP, GLUD1, GLUL, GLYCTK, GLYR1, GMCL1, GMDS, GMEB2, GMFB, GMFG, GMIP, GMNN, GMPPB, GNA11, GNA12, GNA15, GNAI3, GNAS-AS1,
GNAT3, GNB1L, GNB3, GNG10, GNG12, GNG13, GNG3, GNG4, GNG5, GNG7, GNG8, GNL1, GNL3L, GNMT, GNPDA1, GNPDA2, GNPNAT1, GNPTG, GOLGA1, GOLGA2, GOLGA3, GOLGA5, GOLGA7, GOLIM4, GOLM2,
GOLPH3L, GOLT1A, GOLT1B, GON7, GORAB, GORASP2, GOSR1, GOSR2, GOT1, GOT1L1, GP1BA, GP5, GP9, GPA33, GPAA1, GPALPP1, GPAM, GPAT4, GPATCH1, GPATCH11, GPATCH2, GPATCH3, GPATCH4, GPATCH8, GPBP1,
GPC1, GPC4, GPC5, GPD1, GPD1L, GPD2, GPER1, GPHA2, GPHN, GPN1, GPN2, GPN3, GPR108, GPR132, GPR135, GPR137, GPR146, GPR150, GPR155, GPR157, GPR160, GPR162, GPR176, GPR179, GPR180,
GPR183, GPR19, GPR3, GPR35, GPR4, GPR55, GPR62, GPR68, GPR75, GPR82, GPRASP1, GPSM1, GPSM2, GPSM3, GPX3, GPX7, GRAMD1A, GRAMD1C, GRAMD2A, GRAP, GRAP2, GRHL1, GRHL2, GRIFIN, GRIN1,
GRIN2C, GRIN2D, GRINA, GRIPAP1, GRK2, GRK4, GRK5, GRK6, GRM8, GRN, GRSF1, GRWD1, GSDMA, GSDME, GSG1L, GSK3B, GSN, GSR, GSS, GSTA4, GSTCD, GSTK1, GSTM1, GSTM4, GSTO1,
GSTP1, GSTT1, GSTT2, GSTZ1, GSX1, GTF2A1, GTF2A2, GTF2B, GTF2E1, GTF2E2, GTF2F2, GTF2H1, GTF2H2, GTF2H5, GTF2I, GTF3C1, GTF3C2, GTF3C3, GTF3C4, GTF3C5, GTF3C6, GTPBP10, GTPBP2, GTPBP3, GTPBP8

Gene list: H3K4me1_G1E_mm9_3
